# starvation resistance: normal

Organism: Saccharomyces cerevisiae S288C
Source: Saccharomyces Genome Database phenotype annotations

The level of resistance to starvation conditions.

Genes whose perturbation gives this phenotype (1):
- YAR1 (Yar1p): null, classical genetics PMID:15611164
